ZFP37 (ZFP37 zinc finger protein)
Homo sapiens, ChEA3 tissue library, pancreas

Content: genes co-expressed with the factor in samples of this tissue

Co-expressed genes (300):
RPS9P1, CNTNAP3P1, SARAF, CTC-308K20.4, RP11-652G5.2, RWDD2A, RP11-182I10.2, KBTBD4, STX12, SLC35D3, TMEM167B, KCTD6, DYNC1I1, BHMT2, ISCA1, MOAP1, ENPP5, PLSCR2, C22orf42, TAF7, C8orf44-SGK3, GNPDA2, HNRNPH2, ZNF209P, ZNF812P,
FRG1FP, RP11-343C2.7, GYG1, RP11-548K12.6, ANKRD42, RP5-930J4.5, BLACE, CPQ, GHSR, ERP44, OSCP1, DNAJB14, RP11-64D22.1, MEMO1P1, LLNLR-285B5.1, NEIL2, TPD52, RUNDC3B, GRK7, RP1-223H12.5, AGGF1P8, C1orf105, MRAP2, RP11-15E18.5, LL0XNC01-240C2.1,
PIP4P1, PPP3CC, BBS4, TIMM8AP1, ATP8A2P3, RSPH4A, IL6R, RAI2, LMBRD1, HERPUD1, NAP1L5, AZI2, SNX4, RP11-389C8.1, CLGN, ABHD13, C17orf100, MAP9, PIGC, TCEAL5, UPRT, ARMC2, LEKR1, GORASP2, AC107982.4,
RP11-5P18.10, ZNF596, HSPD1P10, CDC37L1, CNTNAP3P5, RNF180, TRIM39, OR4C50P, GABRR1, RP11-578F21.6, CTD-3236F5.1, TMX4, CLCA3P, AMIGO3, RPL21P54, RP11-606M12.1, RP11-646J21.7, MTCO3P11, CCDC158, GJC3, IGBP1P4, BRWD1P2, KRTAP19-9P, RP11-222O23.1, SCGB1D5P,
AC068287.1, USP9YP26, RP1-276J11.3, OR10R3P, IGLVIVOR22-2, ZNF32, AC055876.1, CIBAR1, AC010878.3, RP11-644F5.17, RP11-467I20.5, TMT1AP1, RP11-324H7.1, AC006335.11, RP11-571I18.2, RP11-266I3.8, RP11-298A10.1, RP11-822E23.3, ACTR3BP4, RP13-539F13.2, IGHVII-74-1, RP11-19P22.6, RP11-143H17.1, OR1P1, OR4C12,
MMP27, DEFB105A, OR9R1P, OR4A16, SLC9B1P3, CTBP2P1, CST8, RP11-137P24.5, UBE3AP2, MARK2P15, VN2R3P, OR9N1P, AF238380.8, XXBAC-BPG34I8.3, BOLA3P4, CCDC126, SPATA31C2, RP11-96K14.1, RP4-560B9.6, MYL1, WI2-89927D4.1, OR5BS1, MTCO1P4, PABPC1P7, FAXC,
GPR150, AC066692.3, RP11-365O16.1, RPS15AP5, ACTL6B, CTC-412M14.5, BNIP3P32, TMPOP1, NMD3P2, NIFKP1, BNIP3P40, RP11-561O4.1, RP5-1155K23.4, ANP32BP2, ASNSD1, CTF2P, RPL32P9, RP11-1006G14.5, CHRNA1, RP3-415N12.1, CAPSL, IFIT6P, RP11-637O19.3, RPL30P13, YBX1P7,
TIPARP, ART1, GAPDHP45, H2BW2, AC108039.3, RP11-526I8.2, SPINK6, RIOK2, RP11-111F5.6, RP11-390P2.2, HTR4, ADGRG3, LA16C-306E5.1, RP11-1109M24.12, RP11-21I4.2, SAXO2, AC009091.1, BTBD8, ATP6V1H, BPIFB9P, OR51G1, TARDBPP1, RP11-72B4.2, SERPINI1, RPL21P3,
RP11-119H12.3, BPIFB2, GHITM, RP11-686D22.6, MID2, XBP1P1, PPIHP1, NKIRAS1, CTD-3145H4.1, OR56A7P, SP4, RP11-26J3.4, GH2, CCDC181, RPS3AP33, SLC5A8, MTMR6, EEF1A1P2, UBXN10, RP11-597G23.1, RP11-1109M24.7, RP1-199J3.5, RP11-29O13.1, PGGT1B, CES5A,
RP11-162A12.3, C1orf146, SLC6A13, RP11-479A21.1, DBIL5P2, RNF13, NDE1P2, MYL12BP1, THUMPD1P1, CAB39P1, NAP1L2, ANXA7, PEX12, C2orf15, ZNF603P, KRT8P30, MARK2P4, RARRES2P11, FBXO21, HMGB3P20, FBXL5, RP1-228P16.7, VAPA, RP11-1099M24.8, CTSLP8,
SEPTIN14P4, ZNF44, FMN2, SUCO, RP11-351I24.3, RP11-106M3.5, RAB5A, OR13I1P, PRKAG1, UPF3AP1, RP11-123C21.1, AC243756.1, RPL23AP12, GOLGA5, RP11-677O4.4, RTP1, TVP23B, SLCO6A1, ALG1L12P, SNAP25, CPE, RP11-64K12.1, NKAIN3, NMNAT3, SCG5,
DYNLT3, SLC10A7, RP11-407P15.1, MOCS2, VWC2L, CHN1, RP11-753C18.8, AC138517.4, PTCHD3P1, RAB18, TEX29, RPL21P44, CFAP210, MDH1B, TMEM9B, ARFGAP3, RP11-65B23.3, RP11-331H13.1, RPL7AP28, LUZP2, NF1P7, DUX4L35, TSNAX, DUX4L37, AC002543.2
